microRNA set: Tmod2
Species: Mus musculus
Database: miEAA, miRTarBase mature

microRNAs (20):
mmu-miR-136-5p, mmu-miR-149-5p, mmu-miR-17-5p, mmu-miR-1894-3p, mmu-miR-19b-3p, mmu-miR-223-3p, mmu-miR-26a-5p, mmu-miR-324-3p, mmu-miR-340-5p, mmu-miR-342-3p, mmu-miR-34b-5p, mmu-miR-425-5p, mmu-miR-466d-5p, mmu-miR-466i-5p, mmu-miR-466k, mmu-miR-466l-5p, mmu-miR-5119, mmu-miR-539-5p, mmu-miR-7b-5p, mmu-miR-875-3p
